GO term: axoneme
Species: Gallus gallus
Database: Gene Ontology annotations
Description: The bundle of microtubules and associated proteins that forms the core of cilia (also called flagella) in eukaryotic cells and is responsible for their movements.
Identifier: GO:0005930
Synonyms: ciliary axoneme; cilium axoneme; flagellar axoneme; flagellum axoneme
Parent terms: is a cellular anatomical structure; part of cytoskeleton; part of ciliary plasm
Child terms with annotated genes: radial spoke (6); axonemal dynein complex (16); axonemal microtubule (30); axonemal basal plate (1); axonemal doublet microtubule (20); distal portion of axoneme (1); axonemal central apparatus (3)
Aspect: cellular component
Evidence codes: IBA biological aspect of ancestor; IEA electronic annotation

Genes annotated directly (5):
- CFAP161 (cilia and flagella associated protein 161): is active in, IEA
- PRKAR1A (protein kinase cAMP-dependent type I regulatory subunit alpha): colocalizes with, IEA
- PRKAR2A (protein kinase cAMP-dependent type II regulatory subunit alpha): colocalizes with, IEA
- PTTG2 (pituitary tumor-transforming 2): is active in, IEA
- TCTEX1D2 (Tctex1 domain containing 2): colocalizes with, IEA

Genes annotated directly: located in, IEA (68):
AMBRA1, ARMC4, ATG14, ATG7, BRWD1, CCDC146, CCDC40, CCDC66, CENPF, CFAP107, CFAP144, CFAP20, CFAP221, CFAP300, CFAP45, CFAP61, CFAP65, CFAP68, CFAP77, DNAH1, DNAH10, DNAH12, DNAH17, DNAH3, DNAH5,
DNAH5L, DNAH7, DNAH8, DNAH9, DNAI1, DNAI2, DNAJB13, DNAL1, DRC3, DYNC2H1, DYNC2LI1, EFHC1, EFHC2, GAS8, IFT80, KIF19, MAATS1, MAFIP, MNS1, NEK8, NME8, PIERCE1, PIK3R4, RP1, RPGRIP1L,
RSPH10B, SEPTIN2, SEPTIN7, SEPTIN9, SPACA9, SPAG16, SPAG6, TCTEX1D4, TEKT1, TEKT2, TEKT3, TEKT5, TTC21B, TTC25, WDPCP, WDR11, WDR34, WDR78

Genes annotated directly: is active in, IBA (18):
CFAP263, LOC107052453, CFAP44, CFAP36, A0A8V0YC42, DNAI7, LRRIQ1, DYDC2, CCDC63, BBS7, HYDIN, CCDC65, CCDC96, DRC1, LCA5, IFT172, LCA5L, SPATA4

Genes annotated directly: is active in, IBA | located in, IEA (13):
- CCDC39 (coiled-coil domain containing 39)
- CCSAP (centriole, cilia and spindle associated protein)
- CFAP206 (cilia and flagella associated protein 206)
- CFAP43 (cilia and flagella associated protein 43)
- DCDC2 (doublecortin domain containing 2)
- DNAAF1 (dynein axonemal assembly factor 1)
- DNALI1 (dynein axonemal light intermediate chain 1)
- IFT140 (intraflagellar transport 140)
- INPP5E (inositol polyphosphate-5-phosphatase E)
- LOC107049033 (radial spoke head protein 4 homolog A-like)
- SPATA7 (spermatogenesis associated 7)
- TRAF3IP1 (ubiquitin specific peptidase 40)
- WDR35 (WD repeat domain 35)

Genes annotated directly: part of, IEA (4):
- ARL13B (ADP ribosylation factor like GTPase 13B)
- IFT57 (intraflagellar transport 57)
- GLI1 (GLI family zinc finger 1)
- GLI3 (GLI family zinc finger 3)

Further genes annotated to more specific terms (25):
- CFAP126 (cilia and flagella associated protein 126)
- SPAG17 (sperm associated antigen 17)
- RSPH1 (radial spoke head 1 homolog)
- WDR63 (WD repeat domain 63)
- CIMIP2C (ciliary microtubule inner protein 2C)
- NME5 (NME/NM23 family member 5)
- DYNC1I2 (dynein cytoplasmic 1 intermediate chain 2)
- ENKUR (enkurin, TRPC channel interacting protein)
- TENT5C (terminal nucleotidyltransferase 5C)
- CCDC173L (coiled-coil domain containing 173-like)
- SPMIP6 (sperm microtubule inner protein 6)
- EFHB (EF-hand domain family member B)
- SPAG8 (sperm associated antigen 8)
- IFT70A (intraflagellar transport 70A)
- KIF9 (kinesin family member 9)
- CEP162 (centrosomal protein 162)
- TUBB4B (tubulin beta 4B class IVb)
- CCDC103 (coiled-coil domain containing 103)
- NME7 (NME/NM23 family member 7)
- A0A8V0YN14
- RIBC2 (RIB43A domain with coiled-coils 2)
- RSPH14 (radial spoke head 14 homolog)
- IQUB (IQ motif and ubiquitin domain containing)
- SAXO2 (stabilizer of axonemal microtubules 2)
- DUSP3 (dual specificity phosphatase 3)
